# myiasis

Organism: Homo sapiens
Source: Harmonizome dataset DISEASES Text-mining Gene-Disease Association Evidence Scores
Set type: disease
Association: gene-disease associations from automated text-mining of biomedical literature
Measurement: association by text-mining

A parasitic ectoparasitic infectious disease that is caused by parasitic dipterous fly larvae (maggots) feeding on the host's necrotic or living tissue. (Human Disease Ontology, DOID_11080)

Genes (23):
- FAM120A (family with sequence similarity 120 member A)
- MRS2 (magnesium transporter MRS2)
- CSNK2A1 (casein kinase 2 alpha 1)
- THEM4 (thioesterase superfamily member 4)
- FLNA (filamin A)
- NOVA2 (NOVA alternative splicing regulator 2)
- CLEC2A (C-type lectin domain family 2 member A)
- HTRA2 (HtrA serine peptidase 2)
- IARS1 (isoleucyl-tRNA synthetase 1)
- FBL (fibrillarin rRNA 2'-O-methyltransferase)
- CTRL (chymotrypsin like)
- FBLL1 (fibrillarin like rRNA 2'-O-methyltransferase 1)
- PPT1 (palmitoyl-protein thioesterase 1)
- SAG (S-antigen visual arrestin)
- ACHE (acetylcholinesterase (Yt blood group))
- MMP8 (matrix metallopeptidase 8)
- CHAT (choline O-acetyltransferase)
- ITGA2 (integrin subunit alpha 2)
- CD79A (CD79a molecule)
- MGAM (maltase-glucoamylase)
- ALB (albumin)
- TSPO (translocator protein)
- BCHE (butyrylcholinesterase)
